nucleotide transport
Gallus gallus, Gene Ontology annotations

The directed movement of a nucleotide, any compound consisting of a nucleoside that is esterified with (ortho)phosphate, into, out of or within a cell.

Identifier: GO:0006862
Parent terms: is a organophosphate ester transport; is a nucleobase-containing compound transport
Child terms with annotated genes: pyrimidine nucleotide transport (3); purine nucleotide transport (27); FAD transport (2); cyclic nucleotide transport (6); nucleotide transmembrane transport (18)
Aspect: biological process
Evidence codes: IEA electronic annotation

Genes annotated directly: involved in, IEA (5):
- EPG5 (ectopic P-granules autophagy protein 5 homolog)
- LOC418298 (solute carrier family 25 member 33-like)
- SLC25A32 (solute carrier family 25 member 32)
- SLC25A33 (solute carrier family 25 member 33)
- SLC25A36 (solute carrier family 25 member 36)

Further genes annotated to more specific terms (28):
- SLC35B1 (solute carrier family 35 member B1)
- SLC25A25 (solute carrier family 25 member 25)
- ABCC6 (ATP binding cassette subfamily C member 6)
- SLC17A9 (solute carrier family 17 member 9)
- SLC19A1 (solute carrier family 19 member 1)
- SLC25A51 (solute carrier family 25 member 51)
- CALHM1 (calcium homeostasis modulator 1)
- CALHM2 (calcium homeostasis modulator 2)
- SLC25A5 (solute carrier family 25 member 5)
- ANKH (ANKH inorganic pyrophosphate transport regulator)
- LRRC8A (leucine rich repeat containing 8 VRAC subunit A)
- A0A8V0YYX9
- CALHM4 (calcium homeostasis modulator family member 4)
- SLC25A4 (solute carrier family 25 member 4)
- ABCC5 (ATP binding cassette subfamily C member 5)
- SLC25A17 (solute carrier family 25 member 17)
- SLC25A42 (solute carrier family 25 member 42)
- SLC25A47 (solute carrier family 25 member 47)
- SHOC2 (SHOC2, leucine rich repeat scaffold protein)
- SLC35B2 (solute carrier family 35 member B2)
- FAM26E (family with sequence similarity 26 member E)
- SLC35B3 (solute carrier family 35 member B3)
- ABCC1 (ATP binding cassette subfamily C member 1)
- CALHM3 (calcium homeostasis modulator 3)
- CALHM6 (calcium homeostasis modulator family member 6)
- PANX1 (pannexin 1)
- SLC25A6 (solute carrier family 25 member 6)
- LOC107056693 (uncharacterized LOC107056693)
